hypertrophic cardiomyopathy 7
Homo sapiens, GenCC gene-disease validity submissions

Identifier: MONDO:0013369

Genes (1):
- TNNI3 (troponin I3, cardiac type): strong (autosomal dominant, Labcorp Genetics (formerly Invitae)) PMID:9241277 PMID:11055985; definitive (autosomal dominant, G2P) PMID:9241277 PMID:15607392
